Organism: Canis lupus familiaris
Source: Gene Ontology annotations
Aspect: molecular function
Evidence codes: IBA biological aspect of ancestor; IEA electronic annotation

Genes annotated directly: enables, IEA (8):
- PARP8 (poly(ADP-ribose) polymerase family member 8)
- ART3 (ADP-ribosyltransferase 3 (inactive))
- ANKS6 (ankyrin repeat and sterile alpha motif domain containing 6)
- PARP15 (poly(ADP-ribose) polymerase family member 15)
- PARP9 (poly(ADP-ribose) polymerase family member 9)
- PARP2 (poly(ADP-ribose) polymerase 2)
- PARP11 (poly(ADP-ribose) polymerase family member 11)
- ZC3HAV1 (zinc finger CCCH-type containing, antiviral 1)

Genes annotated directly: enables, IEA; IBA (10):
PARP1 PARP12 PARP14 PARP16 PARP3 PARP4 PARP6 TIPARP TNKS TNKS2

Genes annotated directly: enables, IBA; IEA (4):
ART1, ART5, ART4, SIRT4

GO term: NAD+ poly-ADP-ribosyltransferase activity
Catalysis of the reaction: NAD+ + (ADP-D-ribosyl)(n)-acceptor = nicotinamide + (ADP-D-ribosyl)(n+1)-acceptor.
Identifier: GO:0003950
Synonyms: NAD ADP-ribosyltransferase activity
Parent terms: is a pentosyltransferase activity
